Organism: Homo sapiens
Source: Rat Genome Database disease ontology annotations
Evidence codes: EXP inferred from experiment; IAGP association of genotype and phenotype; IEP expression pattern

Genes annotated directly (3):
- ERAP2 (endoplasmic reticulum aminopeptidase 2): EXP from CTD PMID:36013011
- HLA-B (major histocompatibility complex, class I, B): IAGP PMID:3341436
- IL2 (interleukin 2): IEP PMID:21570674

Disease: birdshot chorioretinopathy
A posterior uveitis characterized by multiple small, hypopigmented, cream-colored choroidal lesions scattered symmetrically in the fundus primarily around the optic disc that presents in patients as blurred vision, floaters, photopsia, scotoma and nyctalopia.
Identifier: DOID:0111079
Synonyms: birdshot chorioretinitis; birdshot retinochoroiditis; birdshot retinochoroidopathy; BSCR; vitiliginous choroiditis
Parent terms: is a chorioretinitis; is a White Dot Syndromes
